Set: NCI-H1793
Species: Homo sapiens
Database: Harmonizome dataset Klijn et al., Nat. Biotechnol., 2015 Cell Line Gene Expression Profiles
Description: disease: adenocarcinoma; non-small cell lung cancer (Cell Line Ontology, CLO_0008020)
Set type: cell line
Association: gene-cell line associations by differential expression of gene across cell lines
Measurement: gene expression by RNA-seq

High expression (829):
ABHD4, MEGF9, NSUN3, SPRING1, GXYLT2, TBC1D13, ZDHHC18, ZER1, ZDHHC9, GNPDA1, SESTD1, VSIG10, ARRDC2, KIAA0319, SLC30A3, SPARCL1, AKR1C3, TMOD1, STARD7, PDE12, GLA, TSPAN7, COA8, HHIPL2, UGDH,
GPX4, TSTD2, DNAH12, MIR4315-1, AMZ1, CBR1, TKT, ZFYVE1, LOC100133286, ZBTB43, EEIG1, NUDT9, NDRG4, SLC6A6, NAMPT, MMP24, TLK1, TMEM38B, PSAP, SNTA1, GULP1, PTGR1, OTX1, NRBP1, CFLAR-AS1,
SH3GLB1, ME1, HADHA, TCN2, MAP3K20, ATP6V1A, MAP3K20-AS1, CHP1, ACSS2, PI4K2A, GCLM, ADAT3, ANXA2R, TNNC1, IP6K1, IARS1, PDCL, CBR3, EDEM2, CDC14B, DNAJC25, LRRC8A, TDP2, BLVRB, ADAM17,
DUBR, ZFAND5, HSDL1, AHNAK2, PROS1, LBH, CERT1, MVB12B, MOSPD1, KIF3C, ALDH3A2, TMEM64, MAP2K2, CTSB, ATP6V0D1, GSR, ANXA2P2, AGPS, SLC38A6, MARCHF2, TXN, RAB15, CYBRD1, CLIC2, PFKFB2,
RBM18, MAP2, STOM, OSGIN2, FNIP1, NXT2, BRI3, UQCC5, TMEM127, HEATR5A, TALDO1, RAB10, DNTTIP1, PHKB, SLC35F6, ZNF14, BDH2, GNG10, KCTD12, DNAJC25-GNG10, IDS, NCKAP1, DENND10P1, NINJ1, GSN,
GBE1, RIT1, NUDT7, UBQLN1, HS1BP3, AHCYL2, PRDX1, CBR3-AS1, ZNF506, FAXC, SNX8, PLPP1, ARL8B, CMBL, COX14, SLC25A23, PSAT1, GSTA4, TMEM106B, SNX21, NDUFA13, GABARAP, NGEF, SNX12, CTSA,
CRSP8P, ADGRG2, LOC407835, TRIM54, CFL2, TMEM60, CTDSP2, ARL6IP5, KLHL18, HSDL2, MGAT4B, C1S, PGD, RHOBTB2, EMC3, RNF103, FYCO1, HSD17B14, NDUFA8, FNIP2, PEG10, TMCC1, UBE2E2, TUBB4A, NR1D2,
PDCL3P4, REEP1, FBXO32, FEM1C, RBSN, SGCE, ALDH1B1, PTPN1, HADHB, HPS3, MFF, GPX2, IDH1-AS1, FBXW2, OSGIN1, PIP5KL1, SELENOI, NCF2, NUDT14, CP, SPAG16, HMOX1, COMMD7, HIBADH, SLC7A11,
ARHGEF37, UAP1L1, NFE2L2, ZNF134, AGPAT2, LOC644762, DSTNP2, SIRT2, PLEKHM1, GPNMB, PEPD, C14orf119, MGLL, PLEKHA3, AKAP6, RNF115, COMMD2, MRPL19, IDH1, WARS1, PKIG, ACTR10, NT5C2, KPNA1, GLRX,
SAMHD1, HYAL2, G6PD, TMEM250, MFSD6, TCEA2, NPR3, CHMP4B, SFN, ALG2, SOD2, TTPAL, SCN1B, SDCBP, CFLAR, TRIM16L, SLC7A11-AS1, APPL1, PHYH, FMO5, DPYSL2, DCAF6, KLHL5, SEMA4F, RAB5A,
UQCRBP1, SLC38A7, MRNIP, CD99L2, LRRC20, ATF3, KLHL24, YWHAB, CREG1, ZNF746, CRAT, RMP64, RAB3IL1, CTSL, SUSD5, SCAMP4, SLC25A12, TRAK1, DLGAP4, CSF1, DEPP1, HABP4, AGFG1, STAT3, VAT1,
SEL1L3, TSPAN17, SRXN1, OCLN, NDRG3, ASB14, NSMAF, RAB14, MAP1LC3A, NEIL3, LOC100128908, TTBK2, MAFG, SNX17, TK2, ARL2BP, ZDHHC7, ACSL1, TMEM144, KIF3B, LYSET, MIR4709, DNAJB4, ILRUN, FAM20A,
RPL13P5, RNF141, FTH1, ZNF805, VAC14, SLC36A1, NXPE3, GLB1, GRN, CTNS, SQSTM1, ISCA1, FTH1P3, ZDHHC1, PLA2G4C, FADS3, AOPEP, SLC16A13, PPP2R5E, DOLK, ABLIM1, SLC25A26, RALGAPB, KLHL41, CLIP4,
BACH1, MSMO1, LRRC37BP1, RETSAT, BBS9, PTPA, PCDHB10, GPRASP3, LOC341056, ADH5, MITD1, RPGRIP1, LSS, GALNT10, WFDC3, RETREG2, IL6ST, LPCAT1, BBX, DAZAP2, DYNC1I2, TRIM47, RSPRY1, AMBRA1, WDR38,
HACD1, DUSP3, SETD7, TXNDC12, NPC2, MCU, LARP6, AARS1, EPS15L1, PRKRA, ERG28, RMND5A, RPEL1, MT-CO1, FNBP1, AHCYL1, TBC1D15, SLC4A1AP, VPS18, RRAGD, GSS, ARMC9, UBE2B, ABCC4, AK1,
BICD1, ECH1, URB1-DT, TRPC4AP, MAGI2, PDLIM2, GPAT2, DAPK2, ATF2, MYORG, CD79A, FTL, SLC4A7, BLVRA, GINS3, FTO, CAMK2D, GJA9, MYBPC2, DOCK3, HPD, LOC100507002, ACBD3, PANX2, MIR3654,
GNS, ACOT8, TSKU, RTL8A, GARS1, TMEM43, PLPP3, MICU1, GNA13, SKP1P2, RPS6KA3, AACS, DTD2, FTCDNL1, ADSS1, FADS1, CCNB3, TANGO2, RRAGC, VPS4A, SCD, LURAP1L, FBXL9P, FAHD2CP, DENND3,
RNF103-CHMP3, CCNJL, LRP10, LPIN1, KCNMB4, LACTB2, MAP1LC3B, HMGCR, SH3BP4, LOC100506870, ATP6V1D, ASAH1, CSNK1A1, GORASP2, TMEM70, ACTR6, DNAJC15, SLC25A16, IL17RC, SLC31A1, SETD9, LYN, CCZ1, FLJ32255, IFT70B,
ABHD3, LEPROT, SIN3A, SLMAP, ARHGEF28, NQO2, CYB5R1, HACL1, LOC286190, WDR41, ATP6V0E1, STON2, SLC35D2, GFPT2, NR3C2, UROS, EIF1B-AS1, ITM2B, HSD17B11, NIM1K, MERTK, ANXA4, ATG16L1, ARF4, CYB5B,
GIPC1, ATG9A, TXNRD3, ATP6V1C1, PLAAT3, COQ10B, LOC554249, EPHX1, UGP2, MXRA7, MAPKAPK3, KLF11, METTL6, COMMD4, EXOC6, DDX19B, DHDH, LAMTOR5, LDLR, KIAA1191, TTLL9, OPTN, RDH11, MAN1C1, BACH2,
BNIP3L, PKN1, CYLD, HS2ST1, YPEL5, FLCN, WFDC21P, HYAL3, AGGF1, NAPA-AS1, GDE1, PSMD5, PPP3R1, AK7, PPP1R3D, GOLGA7B, KRT80, LDHC, LIPA, CYSTM1, ATP6V1H, TUBA4A, ACOT13, WDR45, POMZP3,
IMPA2, ACAD10, MSANTD3, UBE2D1, NRDC, ELOB, GTF2E2, CASP4, DNTTIP2, TAF9, TRIM32, SYS1, DECR1, UTP15, PSD3, RAB1A, SEMA6B, PSKH1, LPGAT1, VEPH1, NNT, LINC00933, DCTN2, GRIP2, LSMEM2,
STBD1, ANK2, SPATA20, GPX3, GPC1, ALDH3B1, A4GALT, HBP1, EID2, PPM1H, MAN1B1-DT, ADGRF3, KLF4, SYS1-DBNDD2, MID1, LCP1, UBE2W, MSN, FAM47E-STBD1, KIF9, MARS1, PRODH, PPP1R3B, GCNT2, ANKRD6,
SEC61B, WASHC5, CNIH4, SYNPO, ARFGEF2, PCDHB9, TMEM9, SH3BGR, TGFB2, INSIG2, MAPRE1, NBDY, RABAC1, RALY, SERINC3, LOC100093631, YWHAQ, DIPK1A, BMAL1, PEX13, TEX10, RNF41, HYCC2, UBLCP1, ABCC1,
F8, GCLC, MOB4, BABAM2, LAMTOR3, CHMP3, SPIRE1, BBLN, CLGN, TCEA1, JCAD, ARRB1, FGF7P3, PDCD6IP, GPD1L, SRC, EGF, SGMS2, MT-TS1, HPS1, FBXW5, ZBED3-AS1, UBA3, BATF3, MBTPS1,
NQO1, CYB5A, NDUFB1, SAT2, ZNF845, COL4A4, JMY, CLU, UBE2E3, B3GNT7, NFIL3, PCYT2, ANG, PARD6B, BBS12, ASF1A, RHOQ, DBI, RHOBTB3, PRXL2C, PCDHB13, TBC1D5, KLHL9, GHITM, BHLHE40,
HAT1, PDE5A, RNF13, BCL2L13, MIR4469, DAB2IP, SUMO1, UMAD1, STK38L, REPS2, ACAD11, NATD1, SERINC5, PRDX5, DTNB, VAC14-AS1, CRYL1, PNMA2, DBNDD2, SARS1, RARB, PIGZ, AHCY, CDK4, MED9,
PGLS, TLDC2, FBXO2, TRAM1, AKR1B1, CTSS, CRTAP, ISY1-RAB43, ESYT2, TMEM164, RNF130, TMEM245, EIF4E2, TYW5, ZNFX1, PIP4P1, LHFPL2, SNORA60, ATXN10, DNAAF4-CCPG1, SNX30, RBM20, TBC1D9, TTC39A, NIPSNAP3A,
CHMP2B, STAM, PACSIN2, ALDH2, NRBF2, POLK, KCTD9, GSTP1, DGKD, BLTP3A, RHBDD2, DNAJB2, TMEM150A, MIR22, RAB22A, TMEM106C, MFHAS1, TNFSF9, WWOX, REEP5, GSK3B, RNASE4, HMGCS1, DNASE2, TERF2,
ETFB, ERP44, ARRDC3, EIF1B, TSEN15, TRUB2, LCLAT1, USP39, ZDHHC3, DPP7, ARLN, SEC22A, POFUT3, REEP6, DDHD2, TM2D2, AP3B1, UQCR11, MT-CO2, FAM177A1, NRCAM, CD63, ARHGAP5-AS1, RPL35, ITGAV,
LZTFL1, PPP2R2A, BCAS3, PP2D1, GOLGA7, WWTR1, CCPG1, CASTOR3P, ATL1, GEMIN2P2, BBS5, TLCD4, EFCAB14, SLC27A4, TGIF2-RAB5IF, AFF4, RAB21, CYP51A1, TMBIM1, DTX3L, FAM217B, AAR2, RNF145, CPM, KITLG,
PELO, UBE2H, ADAMTSL5, EGLN2, ZNF615, CACUL1, ZNF189, MIR4435-2HG, ASNS, ANXA1, ERICH6, EFCAB14-AS1, GAPVD1, PRSS23, GSTO2, ORAI1, WSB2, GET3, RAPGEF1, HEBP1, SAE1, ATG7, ACO2, ABHD8, TEX261,
HEXA, PROCR, R3HCC1L, HINT1, FBXW11, OLA1, SLC2A6, MAPKAP1, SLC25A18, CTNNB1, PAPLN, ARF3, USP9X, ACTR3, VCPIP1, SKAP2, SLC25A43, DNAJC12, WDSUB1, TOMM34, GMFB, PRRT3, SNX2, MIR1229, TNFSF12,
ST6GAL1, MGST1, LINC00963, MUC4

Low expression (746):
RFX5, KTI12, RBBP6, EDEM3, INO80E, BRMS1, AMY2B, DDX39B, ATP6V1G2-DDX39B, LOC100506730, TSEN54, LENG9, GNB3, LOC100506472, LAT, LOC642846, CDK11A, WASHC1, THRAP3, NOM1, OTUD3, COL11A2, ZNF213, HIRIP3, MDC1,
NRIP2, TMEM42, POLR1HASP, ZNF692, FNBP4, CCDC57, BRD2, WWP2, SNORD86, IQCC, SCARNA12, PIF1, TDP1, CCNT2, C6orf136, ITFG2, KCND1, SNORD56, LTB4R2, POLH, PAM16, SNORD45B, CCNL2, RAD52, FAM184B,
MROH6, BPTF, RRN3, ARHGEF19, MAPK8IP3, MNMIP1, IWS1, ANKS3, PBX2, PPP1R9B, CD27, CLK2, PTPRCAP, SNORD50B, PRDM15, SPSB3, RAPGEFL1, PHKG2, TRIM41, PNISR, NEB, SETD1A, ADAM1A, CDK11B, MSS51,
SLX4, SMARCA4, MFSD12, NAA15, HERC2P9, NXF1, ERCC3, TADA2A, SCARNA13, CHD4, SNORD84, PAXBP1, PI4KAP2, BTN2A3P, SMC3, HYI, EVA1B, ATF6B, MCTS2, NBPF11, DNASE1, FAXDC2, BOD1L1, ZGLP1, MAVS,
PSMC3IP, TMOD4, CEP152, SLC13A4, GGA3, BTN2A2, ZNF638-IT1, RSKR, STAB2, MKI67, SLC15A3, TAOK2, NME3, SNORD79, EGFL8, CLASRP, HSPA12B, IL17RE, CWC27, UBTF, SNORA16A, MIR5047, SNORD83B, SRRT, CCDC142,
RCOR2, LOC100506379, FBXL6, ASB16-AS1, SNORD59A, LUC7L3, KNOP1, DOC2A, ATP2A1, SNORD19B, FBXL19, SRRM1, ARGLU1, ITGA10, WDR33, JRK, FBRS, KHDC4, WHR1, LIME1, LRCH4, TEPSIN, NUDT16L1, LOC100127974, LENG8,
TBP, NPIPA5, LOC730183, SNORD58C, WDR27, DDX42, LOC283788, ZNF646, DCAF4L1, CCHCR1, TEKTIP1, ANKRD13D, SRSF11, ZNF384, SNORD99, NKTR, EME2, PRRC2A, RPL7L1, UQCC6, NOP56, KCTD13, CYP2D7, TRPT1, SNORD57,
SNORD110, ZNF587, FANCE, RAB40C, NFATC2IP, JMJD7-PLA2G4B, DDX12P, SRCAP, LHX4, MSH5-SAPCD1, LOC100506458, AKAP17A, LOC100147773, PRPF3, AFG3L1P, RGL4, LINC01000, CROCCP2, LY6G5B, MT-TS2, TMPO, PDPK1, RBMS2, HCG18, SNORD48,
ATXN2L, HNRNPH1, TBC1D24, MDN1, MIIP, SNORA1, PARPBP, GSDMB, NDC80, HAUS3, CASP8AP2, SRRM2, BTN2A1, C6orf163, PARP6, P3H4, ASB16, SNORA41, EXOSC10, PLIN4, MDM4, LOC148413, ANKRD12, LOC100507071, CDK5RAP3,
POLM, TSC1, SNORD104, LINC00174, DCST2, MSH5, SMG1, TRA2A, COQ7, ADCY10P1, TAGLN, UPF3B, IFFO1, RNF40, CCT6A3P, MT-TL2, TEDC2, DENND4B, CHTF18, ZNF236, SREK1, RBM8A, CENPE, CEP43, ZBTB49,
TARDBP, MPIG6B, PRR14, ARL6IP6, DCAF15, ZNF76, NOC2L, LOC150776, GNG13, LHX4-AS1, SAPCD1, NOP2, POLR2A, POLR3B, LOC642852, FKBP11, LOC90834, SNRPB, RXRB, RNPS1, SLC24A1, ZSCAN32, SNORA44, RRP7BP, POLR3E,
ARMC5, UBAP1L, ZNF500, GPANK1, PCNT, HLA-J, TMEM132A, SZT2, LINC00265, KRR1, THAP3, MIR1279, SCART1, CROCCP3, KRI1, TJAP1, SPEN, MGME1, PRRC2C, CRIPAK, SNORD47, NDE1, SNORA71C, EP400, BPHL,
SP2, SNORD49A, METTL26, USP7, CCDC81, SCARNA22, BANP, FUS, CRAMP1, LOC100288637, FASTKD1, KAT8, SYNGAP1, POLR2D, YTHDC1, TNFRSF6B, MAEA, AMT, GMEB1, SNORD42B, CRTC2, SNORA64, FBF1, EARS2, FAM156A,
TPP1, PKD1P1, TNRC6A, ESF1, IQSEC1, C22orf46P, E4F1, MASP2, CEP128, LUC7L, UVSSA, XRCC2, SAFB, ALG6, NCOR2, HIC2, NUBP2, SAP25, N4BP2L2-IT2, TRMT13, LOC399491, TCEAL8, CFAP119, NT5DC3, TBC1D10B,
SNORD45A, KRABD5, CCNT2-AS1, SNORD16, PRKCSH, MEA1, SLC23A3, ABCC10, ZNF337, PROSER3, AMMECR1L, U2AF2, RBM6, CACNB2, EHMT2, CDCA3, C1orf35, XPO6, GDPD3, CD27-AS1, MIR1292, SPRED3, TMPO-AS1, LRRC14, ZBTB12,
TLNRD1, PPP1R10, KCNIP2, PDXDC2P, SAFB2, TCHP, LOC100129216, LINC00926, ERVK13-1, TCERG1, PAXBP1-AS1, PKMYT1, PRPF40A, SLTM, TELO2, SNORD58A, CHKB-CPT1B, PGP, DYNLT2, PUSL1, ITGB7, TFAP2E, ZNF783, C4B_2, PRSS53,
RECQL5, ACMSD, MRPS18B, R3HDM1, MCM3, NPIPB3, UGGT1, HNRNPA1, CTAGE7P, UBE2S, TMEM106A, PLK1, FTSJ3, SNORD60, ARHGAP27P1, SNORD35A, ZC3H11A, JMJD7, AGO3, FOXP4, MIR1254-1, SNORA32, IMP4, GTF2H4, RHOT2,
KIFC1, YJU2B, CDHR5, MIR3682, CENPT, SMPD4, ATAD3C, PPP3CB, ABCF1, IL18BP, ING5, PMCH, CSNK2B, CLEC16A, KATNIP, PLA2G4B, PILRB, WRNIP1, LRRC47, THOC2, DDX17, PRPF39, LOC100506562, PAXIP1, MCRIP1,
SNORA69, GNRH1, MIR564, ATAD3A, GLYR1, POLR3K, SNORA70, SAXO6, HNRNPA2B1, GNRHR2, CLSPN, PRP4K, CCDC14, STK35, LOC100505716, GGA1, ATAD3B, KIAA2013, LTB4R, NOL9, ZBTB14, ZBTB3, MAGOHB, SNORD119, LOC100134091,
ZDHHC11, KLHL17, POMT1, MIR3916, SNORD63, NDUFB10, POLA2, HSP90B1, DIP2A, MRTO4, ZBTB17, KMT5A, NOP14, CATSPERE, GGCX, AP1M1, DFFB, ARID1A, CSAD, SNRPA1, HCG25, PAGR1, HERC2P2, SHPRH, LOC100506486,
PALB2, ERI2, ZAN, CREB3L4, PILRA, THOC1, MGC27345, SNORD75, SRSF1, MYCBP, TSACC, RECQL4, TTYH1, LINC00852, MIR3934, LOC220729, NFYB, ERN2, CDC5L, CSKMT, SNORD101, SNORD14C, NELFA, LOC284009, INSRR,
ZC3H4, CROCC, CPT1B, HCN3, USP21, CCNF, KIF22, POGZ, BAG6, MARCHF1, KMT2C, C2CD5, CCDC17, PAQR4, ARID1B, SNORD34, RPUSD1, ZNF768, CAPN15, TMEM177, INTS11, ILF3, CIRBP-AS1, FAM193A, CENPK,
AFG2B, C2CD2L, ENGASE, AKAP9, SRSF10, POLN, SPPL2B, CYP3A5, GFER, LRRC39, LRRC24, ZFTA, HCFC1, SNORA5A, TRMT6, AGAP6, LOC100133039, UCP3, DNASE1L2, NAPB, GPATCH4, DMTF1, SBSPON, SNAPC4, HNRNPU,
WRAP73, ANP32A-IT1, PRDM2, WASH7P, GJA9-MYCBP, MARK2, SMG1P1, CHKB, ZNF263, TMUB1, SLC35E2A, CEP290, BYSL, TMEM225B, RHBDD3, EP400P1, SNORD54, NCAPD2, OARD1, PPP4C, LEMD2, TACC3, ZNF598, CCDC162P, ZNF519,
TRMU, FLJ38717, SNORA61, RBM28, SNORA10, MBTD1, PPCDC, ZBTB32, CREBBP, TCOF1, YLPM1, FAM110A, LOC100287944, WDR90, INTS4, ATP2B1-AS1, C4B, GUSBP11, C1orf159, RRN3P3, GCNA, SFI1, POLR3F, STARD10, ROCK1,
ABHD16A, HLA-A, SNORD51, SNORD10, DNAJB6, DGKZ, LOC100133331, HSP90AB1, MIR4690, TLE3, TRIM39, RPL23AP64, SEC31B, TRIM66, SRSF2, MIR548AA1, CCDC137, MIR3652, SMTN, MTRES1, AARS2, LOC100131564, SNORD96A, PHF12, KLF12,
NME9, CASC3, CDK3, KIF18B, CYP3A7, SLC2A9, PSMB2, CENPF, TROAP, CRLS1, PGBD4, SNORD44, CDK10, ADCK5, RANBP1, MAT2A, C6orf89, VAMP1, TRIM39-RPP21, FBXL19-AS1, TMEM201, FUBP1, FRS3, ZNF689, ZUP1,
PHKG1, MST1P2, TAF8, FLJ21408, FKBP4, LOC644794, SF3A2, AHSA2P, DNAH17, AKR7L, MIR943, NAT9, RIF1, NSMCE1, DOP1A, DHX16, SCNN1D, SNORD29, GINS1, SRSF6, UBE2J2, LOC100505620, HAUS5, ZBTB40, SMPD3,
SPATA25, ZNF767P, TMEM198B, SERPINH1, CDC7, STAG3L3, DMAP1, LINC00539, MST1, UQCC4, CEP72, CHRNB2, SLC25A25-AS1, NBPF12, NFKBID, DCTPP1, PIDD1, C4A, PPP1R11, GIGYF1, TDG, MIR17HG, SNORD15B, TPPP, RCC2,
TRIR, SCAND2P, LOC100506504, ATE1, LINC01347, NUDT3, BAIAP2L2, DNMT3A, ATG16L2, MYLK2, ARL6IP1, GOLGA8A, ZNF865, FERMT3, PSMA3-AS1, FAM168B, NFYA, GTF3C1, ATAD5, LINC00641, DNAJC24
